Organism: Homo sapiens
Source: Harmonizome dataset ENCODE Transcription Factor Binding Site Profiles
Set type: transcription factor binding site profile
Association: gene-transcription factor binding site profile associations by binding of transcription factor near transcription start site of gene in cell line
Measurement: transcription factor DNA-binding by ChIP-seq

Genes (1061):
NCKAP1, LOC148696, ZNF227, DANCR, SNUPN, PSMC3IP, SPTBN2, LEKR1, AGAP11, IKBKG, KCTD5, COL12A1, UBE2L6, CLU, MIR4530, PPP1R15A, CST6, SLC25A28, LINC00239, CORO6, CHD8, RPN2, CYTOR, SERPINB8, PALM2AKAP2,
LDB3, PLCD1, HSCB, KRT80, SIT1, UPP1, UCKL1, RNF44, PARPBP, CARHSP1, SHCBP1L, PLEKHN1, MELTF, ZNF362, CALHM3, CASP6, ATP8B3, B3GALNT2, H2BC21, RDH12, ITGA2, ARC, ABCE1, S100A2, GLI3,
MYO10, TNFAIP3, EIF5, MTMR2, C8orf33, FBXO7, TRIM25, ENO3, PABPC1L, OC90, PARP4, DAGLB, FUNDC2, ZNF233, ENO2, UGT1A6, VAV2, RDH13, MAFG-AS1, HID1, TUBG2, CD63, LINC01559, SFN, MIOS,
EIF4E, IL6R, DNAAF11, MGST3, GADD45G, TTC33, NUP62, LHX6, TMEM43, ITGB2, MIR3175, PTGR1, DPP9, PSMD5, LPAR2, CCNC, C17orf75, MTMR11, SGMS1, TCEA1, YPEL4, BATF, SLC33A2, MAST2, PDCD6,
MACC1, EPCAM, EPN3, LOC100287036, MYL6, TMEM14A, HSPA13, PKN1, TMEM105, MMP13, MBNL1, SRXN1, AMTN, FAM131A, MXD1, NLK, CLDN4, SLC25A10, WDR6, ACTR1B, EML3, NEK2, MAP7D1, HABP2, URM1,
CACNB4, AGBL5, ZNF3, SYT8, KRT16, SNORA17A, UVRAG, MTRNR2L3, MYPN, SMARCA2, DNMBP, COMMD7, KCNJ18, ARHGAP27, SPRR1B, NPC1, SLC9A8, HSPB8, KLK6, H3-3B, NAA15, SLC50A1, NEAT1, SCARNA27, PROSER1,
UBALD2, RBM39, GTF2IRD1, MIR4648, BICDL1, SNORA6, IPPK, ARFGEF3, LNX1, TSPAN5, KRT19, GUCA2A, ABCA15P, OBSL1, CAP2, LUC7L2, TCHHL1, LOC100506746, GSPT1, ENO1, COQ10B, TSFM, SERINC5, ABCB6, RASSF3,
WDR24, TMEM259, NACA4P, OSGIN1, MIR548C, TBCE, RNF39, REPIN1, DCP1A, TIRAP, SMARCC2, EMP3, NIPA2, EXD3, NHLRC3, CAPN8, EIF1, AHCY, TMEM205, INHA, MIR1293, TDRD9, RRM2, RANBP6, HINT3,
C1orf74, TLR6, TRIP6, MIR4669, MSRB1, DMPK, ANAPC10, EIF3J, LOC730668, PGM2, OR4K5, LOC391322, TMEM156, DTNB, BTBD19, LINC01011, IGFBP2, RPSA, P4HTM, ZKSCAN1, CTNNA1, SPATA12, TOB2, APOBEC1, LYPD3,
PTPRE, RIN3, LOC643770, NDUFC1, TMEM120A, GOLGA4, THBD, MIR23AHG, MRPL46, CTNNAL1, PURB, RAB39B, PTP4A1, UBC, ANKRD46, AHI1, LYPLA2, TBK1, SRI, CHI3L2, LNPEP, ENTPD5, POGLUT3, TMEM184A, LOC100289473,
MFSD11, LOC100287944, IL4I1, SGK3, TMEM18, H4C2, CLCF1, WASF2, SCRIB, ULBP3, MIR4328, MROH8, MISP, TLN2, LTBP3, ANXA2, NTN4, COQ8B, AMDHD2, SH2D3A, MTHFR, TANK, PLS1, IER5, MIR4761,
SLC38A2, ADGRF4, IL24, MICALL2, UCHL5, ANKRD22, ATG14, TAGLN2, LOC100130880, NR0B2, LGALS3, DKFZP434J0226, TPD52L1, FLJ42393, CACUL1, CDHR4, SMPD1, ARAP2, TFF1, TRIM67, FDX2, RPL19P12, HIRA, ZC3H10, GPNMB,
RPS6KA1, PLPP2, RAB25, LOXL4, KLHL41, AKR1B10, POLD4, GYG1, TOMM22, TMEM14B, SNORA67, PAPLN, PSMG1, JMJD6, LDHAL6A, RNASE4, PMF1-BGLAP, METTL23, SLC16A5, RDH5, POLG2, ADIPOR1, S100A10, MEIOB, LINC01555,
MIR548AD, FOXA1, TMEM245, MAPK10, FKBP2, RPLP0, B4GALT5, GPX4, SLC16A6, ICA1, CAPZA1, VTRNA1-2, SLC25A51, MIEF2, PRPH2, GAB2, RPAP3, LRRC24, PDZK1, BNC1, CAMTA1, HMGN4, THOC6, MPV17, HCG11,
AGR2, SLITRK6, ATG9B, PRNP, FADD, TM4SF19, TNFSF15, RPL24, GPR39, TPM2, PKM, ST7L, PFN1, SNCG, CLTB, GSE1, RETSAT, VDR, SLC20A1, LYPD1, TM9SF3, POLE3, MIR4462, PNPLA8, SLC49A4,
RIN2, UFL1, RDX, ZNF235, SH3BP5, ERLN, HEBP2, DDX60L, ZBTB7B, SNORD83A, KPNA7, WDR26, VIPR1, KIAA0513, RARG, GATM, DUSP14, KNL1, H4C8, ITPKC, PPP6R3, KIAA0319, ZMYND11, ANXA11, SPMIP3,
HDAC7, MIR4713, BMS1P4, MAMDC2, MIAT, LINC00114, C10orf67, INSM2, NOP9, ABHD4, SACM1L, CSNK1G1, IQCN, TARS1, LINC00520, UNC13D, RTN4, WDR31, LINC00273, GATA3, KAT6A, ZNF702P, SNRPE, GPN1, SNORA9,
SNHG20, SHF, ESYT3, CCL15, SNORD114-21, NEU1, BCAR1, MICAL2, KLHL12, MIR4449, TMEM212, TJP2, PCYT2, LBX2, YAP1, SLC45A4, ITGA5, TOR1AIP2, ZNF276, TAX1BP1, PITHD1, RAP2B, SPAG9, BFSP1, ZBTB4,
AP2B1, DHX32, AP1G1, SNHG15, STC2, TMEM134, ETFA, CCDC121, SNORD114-24, MYG1, FBF1, TDP1, PLEKHA7, SCAF1, LOC647323, SLC7A2, ARL6IP5, STK40, CHCHD4, MMRN2, SNX29, CRABP2, SLC25A24, PKP3, EPHA2,
EVI2A, MIR3926-2, NCCRP1, CHMP2B, TUBB6, JAK2, ENO1-AS1, PKD2L2, TM4SF4, HBQ1, CDK5RAP1, GABPB1-IT1, DNAJC5B, MIR760, PPP1R14B, GHRLOS, GREB1, LNX2, INF2, KLF4, TUBA1C, TMPRSS4, ZNF335, EFCAB11, FER1L4,
TENT5B, RAB24, AAR2, KLC2, SLC27A4, SRSF2, TIMM29, ELMOD3, MIR4469, TP53INP2, MIR4472-2, RNF10, SCN1B, C1orf226, HSPBAP1, PEX13, NCOA7, LOC100505782, FMO9P, SIAH2, MDM2, SLC12A7, COX19, PRECSIT, MIR663B,
SHC4, HS6ST2, MIR4505, ZSCAN31, TUBB3, RIN1, RHOBTB2, STX16, VGLL3, DENR, APCDD1L, RAET1L, APOBEC3B, GTF3A, GARIN2, MAFG, DMAP1, SEMA3C, IGFBP6, ZYX, SPTSSB, MRPL44, PHLDA2, ATOSA, FAM184A,
ARHGAP10, DLG4, NIBAN2, AFF1, SNORA11B, SFT2D3, CCAR2, SALL4, NEURL1, GDPGP1, KLF6, UBALD1, PDLIM2, C12orf57, TCEA2, MYO6, TMPRSS11F, TACSTD2, RPSAP52, IFRD1, NR1D1, HSP90AB1, NUP188, CDC42BPG, CRISP3,
KCTD20, SMARCD2, SPINT2, TYSND1, PEX39, PRSS22, KRT8, DIAPH1, LMNA, PRKRIP1, SETD1A, NOXA1, SNORD45B, PADI3, TRAF3IP2-AS1, SLC38A12, IER3, ABHD2, ATF5, SACK1G, MRPL28, MIR4638, PSMD7, CLCN6, CNPY3,
NDUFC2, TFE3, OVOL2, ANXA3, PPP1R13L, MYH9, SNORD114-23, TLCD1, PIP5KL1, GBE1, KIAA1217, LEFTY1, CRKL, CD55, VIM, MIR449A, MIR3148, MSANTD3, USP30, CXCL9, FNBP4, MATCAP2, FPGS, NDUFC2-KCTD14, TES,
ARFGAP2, POLR1D, LINC00862, SLFN12, PA2G4P4, NPLOC4, COL7A1, PA2G4, RBPJ, AZIN1, CEACAM22P, BLVRB, MOB4, TIA1, ROM1, MRPL24, ETV4, MAP1S, MCC, SERPINA3, SEMA3B, SH2D5, RAB11FIP3, H2AC21, NFE2L2,
ADGRF2P, GPR87, STT3B, ALOXE3, COA8, IL31RA, MAB21L3, ZBTB43, MIR3648-1, ACADVL, SAXO2, LINC00235, TRIB1, MIR4276, LY6D, CDYL, BHLHE41, ATN1, MT2A, EVI2B, COTL1, CRYBB2P1, MIR3190, VTRNA1-1, IRF2BP2,
CDC20B, ELOVL7, OSGIN2, NAT10, SDC4, CLVS1, MIR211, MS4A7, PLD1, LRATD2, ACTN4, PSTPIP1, ARRDC1-AS1, SVIL, RPL41, LDLRAD1, CSKMT, MIR663A, SLC25A45, MIR3654, KCTD11, HOXC10, ITPRIP, KDM5B, CEMP1,
ELOVL5, DSTN, FNIP1, MBLAC1, LASP1, ID1, CENATAC, UBXN4, INTS1, ING4, SLC22A4, ZNF76, EFL1, VSIG10, ZNF148, MIR24-2, RMND5B, EGLN1, MIR561, MNT, C19orf33, ZNF185, MIR4764, LOC339807, MAZ,
LAMC2, NFATC2, SOCS5, MIR449B, GBP2, AAK1, TRPV3, RPS29, POLR2A, SPATA2, ASB9, PBDC1, MAB21L4, C1QTNF6, FLACC1, GNG5, STAT6, SLC30A9, ALDH3A2, H4C5, ZNHIT2, AHNAK, DEDD, SELENOI, PAFAH1B2,
NUAK1, ZFP36L2, CIB1, GBA1, MEGF9, PHF19, ANLN, CAMSAP1, MIR3191, MYH16, FNDC3B, SP140L, TSC22D2, ABCA12, UTP25, CFAP418, CYFIP1, SGMS2, NME1-NME2, SNORD139, TGFBR2, RINT1, LLGL2, CHRNA9, CHPF2,
GPR20, RAB11A, TRIM41, NOLC1, ATF3, SHC3, DYNC1I2, BAG5, RHCG, MIR3178, SYT12, YIPF2, SMCO4, HIVEP2, NUCB2, MCTS2, PPP2R5B, MRPS11, SNRNP27, LOC100130093, MDC1, PTPRH, GPRC5A, TMEM144, CCDC159,
MRPS16, LINC00111, TRIQK, VPS35L, REV3L, IL1RN, SBK3, KLF10, CUL7, SNORD4B, ALOX5, ST7-AS1, ELF1, TUSC2, ZNF35, ST7-OT4, VWA5A, RPS7, KEAP1, NLRP12, PSAP, TMTC4, NUP37, MSMO1, MRPL16,
IL7R, KRT5, H2AC20, HEXB, RRAS, AJM1, ERCC1, DUSP1, LGALSL, MIR636, PSMD14, LOC399715, MOV10, RNU4ATAC, VTRNA1-3, KBTBD7, DYNLT4, MIR4451, FRA10AC1, NEBL, MIR4282, KLC1, CD9, LOC100128531, RBM25,
EEF1A1, CYP2R1, MIR155, USP38, SHTN1, CHEK2, SDCBP, MIR3687-1, IL15RA, DPM2, TRIM9, ANKRD40, ANKRD2, ME1, NAA16, IGFL4, MIR4715, NDUFAF1, NME1, LINC03042, INO80B, PDCL, TMEM221, ARL14, SLC7A6,
TMEM65, EFNA1, WDR74, SCAND1, TBL1X, DDB2, TCEANC, CD109, LIMK1, SCFD1, ZNF274, CD68, CALCR, ZNF219, RNF19A, CD14, SCARNA16, PSME4, THEM6, FLJ42351, GADD45A, KRT18, CAPN2, GSG1, RIMKLA,
IFITM10, DYSF, HELZ, RAB30, DHRS1, SCARA5, NT5DC3, BCL3, SNORD114-20, PMF1, BHLHA15, DDIT3, ST7, SULT6B1, TFPI, OLMALINC, UBE2D1, MSX2, TSSC4, MIR4429, FMC1, MCM4, MYL6B, ITIH4, FOXO3,
POLR3E, C4orf51, TRIM7, METTL26, ARAP1, SNORA57, SPNS2, EEF1A2, VAMP5, BIRC5, POLG, GABPB1, CAPNS1, MRPL40, TNC, CSRNP1, SDSL, LAMC1, SPHK1, FOSL2, RRP12, ADISSP, LINC00324, RFX3, ISL2,
SNORA26, ECM1, SLEAR, AHNAK2, CASKIN2, VPS9D1, RANGAP1, PLEKHJ1, VEZF1, MIR4795, HK2, SPATS2, CTTN, DCLRE1C, ATG5, AHI1-DT, PRELID1, RALB, ISG20, PERP, S100A12, DDX59, RNF223, PCDHA13, KLHL40,
EHMT1, HBEGF, GMDS, LSMEM1, INO80B-WBP1, PSMD9, GPAT3, CBR3, TMPRSS11E, LAMB3, STX18, TM4SF19-DYNLT2B, RFC3, ZNF23, RCE1, HMGCS1, BAG3, BBOF1, CLEC14A, ENTPD2, STX16-NPEPL1, AQP5, HCFC1R1, TNFRSF18, LOC100288181,
PRKDC, MIR4492, RIC8B, EZR, SEC14L1, SNORD114-22, TNFRSF12A, TMEM179B, LOC400620, H4C3, CHMP4B, STX3, SOS2, BCRP2, LOC440028, ERBB3, WDR37, MIR27A, SMIM14, PXT1, ADORA3, F3, HES1, SF3A2, RAPGEF3,
SLC5A11, TPI1P3, LOC100505795, DAPP1, FBXO5, C9orf43, ANG, MIR449C, SLC6A6, KANSL3, ZBTB45, DOLK, HPD, NOS3, MIR3926-1, NDUFS7, CASD1, NBEAL1, FOSL1, NOCT, MT1E, AURKAIP1, SNORA17B, NAT9, ZNF384,
ANKRD1, BCL9L, RAB17, AEN, MC1R, POLR1G, SPINK13, RO60, MIR548Z, MIR4521, MIR4676

Set: FOSL2_MCF-7_hg19_1
